GO term: pyridoxal kinase activity
Species: Escherichia coli K-12
Database: Gene Ontology annotations
Description: Catalysis of the reaction: ATP + pyridoxal = ADP + pyridoxal 5'-phosphate.
Identifier: GO:0008478
Parent terms: is a kinase activity; is a phosphotransferase activity, alcohol group as acceptor
Aspect: molecular function
Evidence codes: EXP inferred from experiment; IBA biological aspect of ancestor; IDA direct assay; IEA electronic annotation; IGI genetic interaction; IMP mutant phenotype

Genes annotated directly (2):
- pdxK (pyridoxine/pyridoxal/pyridoxamine kinase): enables, IDA PMID:15249053; IDA PMID:16740960; IMP PMID:4917899; IMP PMID:8764513; 3 more
- pdxY (pyridoxal kinase 2): enables, EXP PMID:15249053; IDA PMID:33269909; IDA PMID:9537380; IGI with pdxK PMID:9537380; 2 more
